Gene set: dubin-johnson syndrome
Species: Homo sapiens
Database: Harmonizome dataset DISEASES Text-mining Gene-Disease Association Evidence Scores
Description: A bilirubin metabolic disorder that involves elevated levels of unconjugated bilirubin without elevation of liver alanine transaminase and aspartate transaminase enzymes as a result of the deficient ability of hepatocytes to secrete conjugated bilirubin into the bile. (Human Disease Ontology, DOID_12308)
Set type: disease
Association: gene-disease associations from automated text-mining of biomedical literature
Measurement: association by text-mining

Genes (38):
ABCC2, ABCC4, ABCC3, ABCC1, ABCC12, ABCC11, ABCC6, MRPS7, UGP2, UROS, SLCO1A2, MVP, SLCO1B1, RDX, ABCC5, ABCC8, SLCO1C1, SLCO4A1, SLC35A2, MSN, HMBS, ABCA4, EZR, CFTR, FBLIM1,
F7, UGT1A6, UGT1A1, GGT1, HJV, POR, TFR2, AICDA, DPP4, ABCB4, NR1H4, ATP7B, DLL1
